DAN family (DAND)
Homo sapiens, HGNC gene groups

References: PMID:24810382.

Identifier: HGNC group 1246

Members (7):
CER1 DAND5 GREM1 GREM2 NBL1 SOST SOSTDC1
